# C11orf30

Organism: Homo sapiens
Source: miEAA, NPInter precursor

microRNAs (4):
- hsa-mir-320a
- hsa-mir-448
- hsa-mir-6766
- hsa-mir-98
